# autosomal recessive centronuclear myopathy

Organism: Caenorhabditis elegans
Source: Alliance of Genome Resources disease annotations
Evidence codes: IEA electronic annotation

A centronuclear myopathy that has material basis in autosomal recessive inheritance.

Associated genes (1):
- F56C11.3 (Sulfhydryl oxidase): implicated via orthology, IEA based on ERV1 (Sce)

Further genes annotated to more specific terms (3):
- amph-1 (Amphiphysin)
- unc-89 (Muscle M-line assembly protein unc-89)
- zak-1 (Mitogen-activated protein kinase kinase kinase zak-1)

Identifier: DOID:0111216
Synonyms: AR-CNM; centronuclear myopathy, recessive; myotubular myopathy, autosomal recessive
Parent terms: is a autosomal recessive disease; is a centronuclear myopathy; is a congenital structural myopathy
Child terms with annotated genes: centronuclear myopathy 2 (1); centronuclear myopathy 6 with fiber-type disproportion (1); centronuclear myopathy 5 (1)
